hsa-miR-3118
Homo sapiens, Harmonizome dataset TargetScan Predicted Conserved microRNA Targets

Link: http://www.targetscan.org/cgi-bin/targetscan/vert_70/targetscan.cgi?mirg=hsa-miR-3118
Set type: microRNA
Association: target gene-microRNA associations predicted using conserved miRNA seed sequences
Measurement: association by computational motif search

Genes (169):
STAT5B, ANKRD55, ZMAT5, PPP1R7, TCF21, DPH2, EXD1, HNMT, GRIK2, TAB1, SSBP2, WWOX, MED13, ARL4D, MRS2, SLC30A4, NDFIP2, FAM168B, BDNF, RAN, BNC2, B3GNT9, ANGPTL4, MRFAP1, TRIM9,
GGCX, SLC25A5, GNAO1, PATZ1, PDCD7, NSUN5, CALCOCO2, IDH3A, CEP85L, HABP4, CPS1, ZSCAN12, FAM91A1, RNF185, KPNA3, SMAD6, LSM12, ILDR2, PSD3, LMLN, TIGD5, MBTD1, POLR3H, POGLUT1, FOXP2,
SUDS3, CISD3, RAB27A, PPP1R12A, TENM2, DTD2, BAGE4, BAGE5, EPB41L5, SH2B3, SCAMP1, AWAT1, BAGE3, VDAC2, BAGE2, KLHL14, GRPEL2, STK40, MEIS2, AFF3, MAGI2, TMEM184A, HDAC5, MLXIP, TMOD1,
ITGB8, MFAP3L, CCDC178, USP13, TMEM248, CTTNBP2NL, RHOQ, SEC62, RABEP1, ZDHHC7, ADAMTS17, BICRA, MAGIX, KLLN, RAD51, AMMECR1, TTC39C, NHS, PAX8, CLCN4, IRAK1, MDGA1, GOSR2, SFMBT1, USP9X,
KAT7, TRIQK, SRSF2, TYW5, PCARE, PALM2AKAP2, ASIC1, PLCB3, TMEM229B, LMOD1, CPSF6, TMEM151B, SYT11, KDM6A, CELF2, TTBK1, CISD1, CREB1, STXBP1, ZNF219, TULP1, RBM22, PHF8, HIC2, USF3,
KDM5A, SRRM4, PHLPP2, STX16, DACH1, FRMPD4, CPEB2, KRAS, RIMKLA, TMEM260, GATC, KMT2D, TRAPPC10, RALGPS1, ZNF618, PAN3, GRIK3, FAM120C, NIPA1, SPTLC2, MBNL3, EIF5A2, FKBP5, PTCH1, TMEM184B,
APBB2, ATP2B2, DRP2, SPATS2L, KCMF1, IRAG1, LRRC15, HDX, C1orf21, SLC7A6, PXMP4, ANKRD52, DNAJC18, ACVR2B, DCAF10, SMIM12, ELFN2, N4BP1, TNRC6B
